microRNA set: GO0043586 tongue development
Species: Homo sapiens
Database: miEAA, miRWalk GO mature

microRNAs (29):
- hsa-miR-93-5p
- hsa-miR-335-5p
- hsa-miR-98-5p
- hsa-miR-193b-3p
- hsa-miR-22-3p
- hsa-miR-34a-5p
- hsa-miR-125a-5p
- hsa-miR-122-5p
- hsa-miR-148b-3p
- hsa-miR-205-5p
- hsa-miR-133a-3p
- hsa-miR-1301-3p
- hsa-miR-34c-5p
- hsa-miR-133b
- hsa-miR-429
- hsa-miR-125b-5p
- hsa-miR-126-3p
- hsa-miR-1-3p
- hsa-miR-346
- hsa-miR-34b-3p
- hsa-miR-522-3p
- hsa-miR-96-5p
- hsa-miR-145-5p
- hsa-miR-128-3p
- hsa-miR-140-5p
- hsa-miR-615-3p
- hsa-miR-221-3p
- hsa-miR-24-3p
- hsa-miR-21-5p
